# bronchial disease

Organism: Xenopus laevis
Source: Alliance of Genome Resources disease annotations
Further genes annotated only to more specific terms: 837
Evidence codes: IEA electronic annotation

A lower respiratory tract disease that affects the airways leading into the lungs, which is caused due to inflammation of the bronchi and bronchioles, infection, or blockage.

Associated genes (21):
- ctla4.L (cytotoxic T-lymphocyte associated protein 4 L homeolog): implicated via orthology, IEA based on CTLA4 (Hsa)
- tnf.S (tumor necrosis factor S homeolog): implicated via orthology, IEA based on TNF (Hsa)
- serpina1.L (serpin peptidase inhibitor, clade A (alpha-1 antiproteinase, antitrypsin), member 1 L homeolog): implicated via orthology, IEA based on SERPINA1 (Hsa)
- mmp9.2.L (matrix metallopeptidase 9 gene 2 L homeolog): implicated via orthology, IEA based on MMP9 (Hsa)
- hnmt.L (histamine N-methyltransferase L homeolog): implicated via orthology, IEA based on HNMT (Hsa)
- tnf.L (tumor necrosis factor L homeolog): implicated via orthology, IEA based on TNF (Hsa)
- dpp10.S (dipeptidyl-peptidase 10 (inactive) S homeolog): implicated via orthology, IEA based on DPP10 (Hsa)
- il18rap.L (interleukin 18 receptor accessory protein L homeolog): implicated via orthology, IEA based on IL18RAP (Hsa)
- serpina1.S (serpin peptidase inhibitor, clade A (alpha-1 antiproteinase, antitrypsin), member 1 S homeolog): implicated via orthology, IEA based on SERPINA1 (Hsa)
- dpp10.L (dipeptidyl-peptidase 10 (inactive) L homeolog): implicated via orthology, IEA based on DPP10 (Hsa)
- il10.S (interleukin 10 S homeolog): marker via orthology, IEA based on IL10 (Hsa)
- mmp9.S (matrix metallopeptidase 9 gene 1 S homeolog): implicated via orthology, IEA based on MMP9 (Hsa)
- ctla4.S (cytotoxic T-lymphocyte associated protein 4 S homeolog): implicated via orthology, IEA based on CTLA4 (Hsa)
- selp.S (selectin P S homeolog): implicated via orthology, IEA based on SELP (Hsa)
- hnmt.S (histamine N-methyltransferase S homeolog): implicated via orthology, IEA based on HNMT (Hsa)
- esr1.S (estrogen receptor 1 S homeolog): implicated via orthology, IEA based on ESR1 (Hsa)
- selp.L (selectin P L homeolog): implicated via orthology, IEA based on SELP (Hsa)
- esr1.L (estrogen receptor 1 L homeolog): implicated via orthology, IEA based on ESR1 (Hsa)
- il10.L (interleukin 10 L homeolog): marker via orthology, IEA based on IL10 (Hsa)
- itgb3.L (integrin subunit beta 3 L homeolog): implicated via orthology, IEA based on ITGB3 (Hsa)
- mmp9.2.S (matrix metallopeptidase 9 gene 2 S homeolog): implicated via orthology, IEA based on MMP9 (Hsa)

Identifier: DOID:1176
Synonyms: bronchial diseases
Parent terms: is a lower respiratory tract disease
Child terms with annotated genes: bronchopneumonia (3); asthma (366); bronchitis (31); Bronchial Neoplasms (546); bronchiectasis (21)
